OMIM Gene-Disease Associations
Organism: Homo sapiens
Source: Harmonizome
Disease- or phenotype-causing gene mutations for heritable human diseases or phenotypes curated from biomedical publications

## mental retardation, x-linked syndromic, raymond type
Genes: ZDHHC9

## {leukemia, chronic lymphocytic, susceptibility to, 1}
Genes: CLLS1

## thrombocytopenia, neonatal alloimmune, bak antigen related
Genes: ITGA2B

## [malaria, resistance to]
Genes: SLC4A1

## spastic paraplegia 46, autosomal recessive
Genes: GBA2

## immunodeficiency 10
Genes: STIM1

## {macular degeneration, age-related, neovascular type}
Genes: HTRA1

## glaucoma 1, open angle, h
Genes: EFEMP1

## enhanced s-cone syndrome
Goldmann-Favre syndrome (GFS) is a vitreoretinal dystrophy characterized by early onset of night blindness, reduced bilateral visual acuity, and typical fundus findings (progressive pigmentary degenerative changes, macular edema, retinoschisis). (Orphanet Rare Disease Ontology, Orphanet_53540)
Genes: NR2E3

## warfarin resistance
Genes: VKORC1

## episodic ataxia, type 5
Episodic ataxia type 5 (EA5) is an extremely rare form of Hereditary episodic ataxia (see this term) characterized by recurrent episodes of vertigo and ataxia lasting several hours. (Orphanet Rare Disease Ontology, Orphanet_211067)
Genes: CACNB4

## cutis laxa, autosomal recessive, type iiib
Genes: PYCR1

## ?deafness, x-linked 6
Genes: COL4A6

## {migraine, susceptibility to}
Genes: ESR1

## myopia 11
Genes: MYP11

## optic atrophy 2, x-linked
Genes: OPA2

## {hypertension, susceptibility to}
Genes: NOS2, NOS3

## thyroid carcinoma, papillary, somatic
Genes: PRKAR1A

## ?inclusion body myopathy with early-onset paget disease with or without frontotemporal dementia 2
Genes: HNRNPA2B1

## interleukin-2 receptor, alpha chain, deficiency of
Genes: IL2RA

## glycogen storage disease, type ixa2
Genes: PHKA2

## renal tubular acidosis, distal, ar
Genes: SLC4A1

## {rheumatoid arthritis, systemic juvenile}
Genes: IL6

## macroglobulinemia, waldenstrom, somatic
Genes: MYD88

## thrombocythemia 1
Genes: THPO

## {asthma, susceptibility to, 2}
Genes: NPSR1

## cardiomyopathy, familial hypertrophic
Genes: CAV3

## diarrhea 4, malabsorptive, congenital
Genes: NEUROG3

## cardiomyopathy, familial restrictive, 4
Genes: MYPN

## heart block, progressive, type ia
Genes: SCN5A

